Gene set: Enterovirus A120 full_polyprotein 1..2191
Species: Homo sapiens
Database: Enrichr library Virus-Host PPI P-HIPSTer 2020
Set type: human proteins that interact, or are predicted to interact, with a virus or viral protein
Resource: http://phipster.org/

Genes (78):
- APP (amyloid beta precursor protein)
- ARHGEF4 (Rho guanine nucleotide exchange factor 4)
- ARRB2 (arrestin beta 2)
- ATM (ATM serine/threonine kinase)
- ATP1B1 (ATPase Na+/K+ transporting subunit beta 1)
- BAG3 (BAG cochaperone 3)
- BRCA1 (BRCA1 DNA repair associated)
- C1S (complement C1s)
- C3 (complement C3)
- CD46 (CD46 molecule)
- CD55 (CD55 molecule (Cromer blood group))
- CD8A (CD8 subunit alpha)
- CDK2 (cyclin dependent kinase 2)
- CFH (complement factor H)
- CSMD3 (CUB and Sushi multiple domains 3)
- CSNK2A1 (casein kinase 2 alpha 1)
- CUL1 (cullin 1)
- DAXX (death domain associated protein)
- DIAPH1 (diaphanous related formin 1)
- EGFR (epidermal growth factor receptor)
- ELAVL1 (ELAV like RNA binding protein 1)
- EP300 (EP300 lysine acetyltransferase)
- ESR1 (estrogen receptor 1)
- EVL (Enah/Vasp-like)
- EZR (ezrin)
- FASLG (Fas ligand)
- FN1 (fibronectin 1)
- GRB2 (growth factor receptor bound protein 2)
- GSK3B (glycogen synthase kinase 3 beta)
- ICAM1 (intercellular adhesion molecule 1)
- ICAM4 (intercellular adhesion molecule 4 (Landsteiner-Wiener blood group))
- ITGA4 (integrin subunit alpha 4)
- JAK2 (Janus kinase 2)
- LILRB1 (leukocyte immunoglobulin like receptor B1)
- LILRB2 (leukocyte immunoglobulin like receptor B2)
- MASP2 (MBL associated serine protease 2)
- NMT1 (N-myristoyltransferase 1)
- NPM1 (nucleophosmin 1)
- PCNA (proliferating cell nuclear antigen)
- PEX3 (peroxisomal biogenesis factor 3)
- PFAS (phosphoribosylformylglycinamidine synthase)
- PLCG1 (phospholipase C gamma 1)
- RAD23B (RAD23 nucleotide excision repair protein B)
- RB1 (RB transcriptional corepressor 1)
- RBL1 (RB transcriptional corepressor like 1)
- RBL2 (RB transcriptional corepressor like 2)
- SEZ6L (seizure related 6 homolog like)
- SEZ6L2 (seizure related 6 homolog like 2)
- SFN (stratifin)
- SIRT1 (sirtuin 1)
- SMARCA2 (SWI/SNF related BAF chromatin remodeling complex subunit ATPase 2)
- SMARCA4 (SWI/SNF related BAF chromatin remodeling complex subunit ATPase 4)
- SMURF1 (SMAD specific E3 ubiquitin protein ligase 1)
- SQSTM1 (sequestosome 1)
- SRC (SRC proto-oncogene, non-receptor tyrosine kinase)
- SRPK2 (SRSF protein kinase 2)
- STAT1 (signal transducer and activator of transcription 1)
- STAT3 (signal transducer and activator of transcription 3)
- SUMO2 (small ubiquitin like modifier 2)
- SUSD4 (sushi domain containing 4)
- TERF1 (telomeric repeat binding factor 1)
- TERF2 (telomeric repeat binding factor 2)
- TP53 (tumor protein p53)
- TRIB3 (tribbles pseudokinase 3)
- TRIM28 (tripartite motif containing 28)
- TTN (titin)
- UBC (ubiquitin C)
- UBD (ubiquitin like modifier D)
- VARS1 (valyl-tRNA synthetase 1)
- VCAM1 (vascular cell adhesion molecule 1)
- VCP (valosin containing protein)
- VSTM2B (V-set and transmembrane domain containing 2B)
- YWHAB (tyrosine 3-monooxygenase/tryptophan 5-monooxygenase activation protein beta)
- YWHAE (tyrosine 3-monooxygenase/tryptophan 5-monooxygenase activation protein epsilon)
- YWHAG (tyrosine 3-monooxygenase/tryptophan 5-monooxygenase activation protein gamma)
- YWHAH (tyrosine 3-monooxygenase/tryptophan 5-monooxygenase activation protein eta)
- YWHAQ (tyrosine 3-monooxygenase/tryptophan 5-monooxygenase activation protein theta)
- YWHAZ (tyrosine 3-monooxygenase/tryptophan 5-monooxygenase activation protein zeta)
